Organism: Saccharomyces cerevisiae S288C
Source: Gene Ontology annotations
Aspect: biological process
Evidence codes: IBA biological aspect of ancestor; IDA direct assay; IEA electronic annotation; IMP mutant phenotype

Genes annotated directly (18):
- CDC73 (Cdc73p): involved in, IMP PMID:19164765
- CTR9 (Ctr9p): involved in, IMP PMID:19164765
- DST1: involved in, IDA PMID:7002153
- PAF1 (Paf1p): involved in, IMP PMID:19164765
- RPA12 (DNA-directed RNA polymerase I core subunit RPA12): involved in, IDA PMID:18160037
- RPA135 (DNA-directed RNA polymerase I core subunit RPA135): involved in, IDA PMID:18160037; IBA; IEA
- RPA14 (DNA-directed RNA polymerase I subunit RPA14): involved in, IDA PMID:18160037
- RPA190 (DNA-directed RNA polymerase I core subunit RPA190): involved in, IDA PMID:18160037; IEA
- RPA34 (DNA-directed RNA polymerase I subunit RPA34): involved in, IDA PMID:18160037
- RPA43 (DNA-directed RNA polymerase I subunit RPA43): involved in, IDA PMID:18160037; IBA; IEA
- RPA49 (DNA-directed RNA polymerase I subunit RPA49): involved in, IDA PMID:18160037; IBA
- RPB10 (DNA-directed RNA polymerase core subunit RPB10): involved in, IDA PMID:18160037; IEA
- RPB5 (DNA-directed RNA polymerase core subunit RPB5): involved in, IDA PMID:18160037; IBA; IEA
- RPB8 (DNA-directed RNA polymerase core subunit RPB8): involved in, IDA PMID:18160037
- RPC10 (DNA-directed RNA polymerase core subunit RPC10): involved in, IDA PMID:18160037
- RPC19 (DNA-directed RNA polymerase core subunit RPC19): involved in, IDA PMID:18160037; IBA
- RPC40 (DNA-directed RNA polymerase core subunit RPC40): involved in, IDA PMID:18160037; IEA
- RPO26 (DNA-directed RNA polymerase core subunit RPO26): involved in, IDA PMID:18160037; IEA

Complexes and other annotated entities (2):
- PAF1 complex: involved in, IMP PMID:40398673
- DNA-directed RNA Polymerase I complex: involved in, IDA PMID:18160037

GO term: transcription elongation by RNA polymerase I
The extension of an RNA molecule after transcription initiation and promoter clearance at an RNA polymerase I specific promoter by the addition of ribonucleotides catalyzed by RNA polymerase I.
Identifier: GO:0006362
Synonyms: RNA elongation from Pol I promoter; transcription elongation from RNA polymerase I promoter
Parent terms: is a DNA-templated transcription elongation; part of transcription by RNA polymerase I
